# aorta (part 2 of 2)

Organism: Mus musculus
Source: Alliance of Genome Resources curated wild-type expression
Aspect: anatomical structure

Genes expressed here, continued:
- Adgre5: (TS28, knock-in reporter)
- Phyh: (TS28, northern) PMID:10686344
- Tmtc3: (TS28, knock-in reporter) PMID:24194600
- Gsdme: (TS28, western) PMID:32913122
- Bambi: (TS28, knock-in reporter) PMID:24194600
- Cyb5d1: (TS28, knock-in reporter) PMID:24194600
- Fzd5 (frizzled class receptor 5): (TS28, knock-in reporter) PMID:24194600
- Primpol: (TS28, knock-in reporter) PMID:24194600
- Rufy3 (RUN and FYVE domain containing 3): (TS28, knock-in reporter) PMID:24194600
- Speg: (TS26, knock-in reporter) PMID:19118250
- Col18a1: (TS28, knock-in reporter) PMID:24194600
- Sptssa: (TS28, knock-in reporter) PMID:24194600
- Picalm: (TS28, western) PMID:25552701
- Rrad: (TS28, knock-in reporter) PMID:24194600
- Nsun5: (TS28, knock-in reporter) PMID:24194600
- Cep83: (TS28, knock-in reporter) PMID:24194600
- A4galt: (TS28, knock-in reporter) PMID:24194600
- Prox1: (TS25, knock-in reporter) PMID:31112709
- Ppp6r2: (TS28, knock-in reporter) PMID:24194600
- Tsc2: (TS28, northern) PMID:8777431
- Btbd3: (TS28, knock-in reporter) PMID:24194600
- Bmi1: (TS28, knock-in reporter) PMID:24194600
- Fgfr1 (fibroblast growth factor receptor 1): (TS24, RNA in situ) PMID:1315677
- Mtmr3: (TS28, knock-in reporter) PMID:24194600
- Ddit3: (TS28, knock-in reporter) PMID:24194600
- Srp9: (TS28, knock-in reporter) PMID:24194600
- Tor1aip1: (TS28, knock-in reporter) PMID:24194600
- Aoc3: (TS25, immunohistochemistry) PMID:18729210
- Gfpt1: (TS28, knock-in reporter) PMID:24194600
- Pdlim7: (TS26, knock-in reporter) PMID:24278323; (TS26, immunohistochemistry) PMID:24278323
- Cxcl15: (TS26, RT-PCR) PMID:22342504
- Fdps: (TS26, RT-PCR) PMID:32913122; (TS27, RT-PCR) PMID:32913122; 1 more
- P4ha2: (TS28, RT-PCR) PMID:41999892
- Yju2: (TS28, knock-in reporter) PMID:24194600
- Fdxacb1: (TS28, knock-in reporter) PMID:24194600
- Golga7: (TS28, knock-in reporter) PMID:24194600
- Rnf10: (TS28, knock-in reporter) PMID:24194600
- Ypel3: (TS28, knock-in reporter) PMID:24194600
- Dkk3: (TS23, RNA in situ) PMID:21267068
- Tagln: (TS25, immunohistochemistry) PMID:33373688; (TS28, western) PMID:38644513; 5 more
- Snx3: (TS28, knock-in reporter) PMID:24194600
- Orai1: (TS28, knock-in reporter) PMID:24194600
- Dicer1: (TS28, knock-in reporter) PMID:24194600
- Dcps: (TS28, knock-in reporter) PMID:24194600
- Limch1: (TS28, knock-in reporter) PMID:24194600
- Stk16: (TS28, knock-in reporter) PMID:24194600
- Pmepa1: (TS28, knock-in reporter) PMID:24194600
- Steap3: (TS28, knock-in reporter) PMID:24194600
- Mpp2 (membrane protein, palmitoylated 2 (MAGUK p55 subfamily member 2)): (TS28, knock-in reporter) PMID:24194600
- Zfp207: (TS28, knock-in reporter) PMID:24194600
- Alms1 (ALMS1, centrosome and basal body associated): (TS28, knock-in reporter) PMID:24194600
- Mmrn1: (TS28, RT-PCR) PMID:14996434; (TS27, RT-PCR) PMID:14996434
- Ptger4: (TS27, RNA in situ) PMID:22342504
- Vps4a: (TS28, knock-in reporter) PMID:24194600
- Il33: (TS28, knock-in reporter) PMID:24194600
- Mast3: (TS28, knock-in reporter) PMID:24194600
- Tent4a: (TS28, knock-in reporter) PMID:24194600
- Ing2: (TS28, knock-in reporter) PMID:24194600
- Dse: (TS28, knock-in reporter) PMID:24194600
- Fnta (farnesyltransferase, CAAX box, alpha): (TS28, knock-in reporter) PMID:24194600
- BC002059: (TS23, RNA in situ) PMID:21267068
- Ubd: (TS28, knock-in reporter) PMID:24194600
- Nxn: (TS28, knock-in reporter) PMID:24194600
- Vps9d1: (TS28, knock-in reporter) PMID:24194600
- Pfdn6: (TS28, knock-in reporter) PMID:24194600
- Sort1 (sortilin 1): (TS28, knock-in reporter) PMID:24194600
- F2rl1 (F2R like trypsin receptor 1): (TS28, RT-PCR) PMID:20152175
- Strn3: (TS28, knock-in reporter) PMID:24194600
- Cdkn2a: (TS28, RT-PCR) PMID:19465598
- Ippk: (TS28, knock-in reporter) PMID:24194600
- Ldhb: (TS28, RT-PCR) PMID:32913122; (TS26, RT-PCR) PMID:32913122; 1 more
- Chst3: (TS28, knock-in reporter)
- Pdgfrb: (TS28, knock-in reporter) PMID:24194600
- Dact1: (TS23, RNA in situ) PMID:21267068; (TS27, knock-in reporter) PMID:24681206
- Tmem184b: (TS28, knock-in reporter) PMID:24194600
- Heg1: (TS28, knock-in reporter) PMID:24194600
- Bcl7b: (TS28, knock-in reporter) PMID:24194600
- Dpm3: (TS28, knock-in reporter) PMID:24194600
- Ptpdc1: (TS28, knock-in reporter) PMID:24194600
- Otud6b: (TS28, knock-in reporter) PMID:24194600
- Tgfbr1: (TS28, knock-in reporter)
- Srprb: (TS28, knock-in reporter) PMID:24194600
- Bola1: (TS28, knock-in reporter) PMID:24194600
- Dcn: (TS28, immunohistochemistry) PMID:24272803
- Rcc2: (TS28, knock-in reporter) PMID:24194600
- Tspan18: (TS28, knock-in reporter) PMID:24194600
- Notch1: (TS28, knock-in reporter) PMID:24194600
- Tmem43: (TS28, knock-in reporter) PMID:24194600
- Sirt3: (TS28, knock-in reporter) PMID:24194600
- Flywch1: (TS28, knock-in reporter) PMID:24194600
- Pdgfa: (TS25, knock-in reporter) PMID:25166724; (TS28, knock-in reporter) PMID:25166724
- Sost: (TS23, RNA in situ) PMID:17195180
- Epgn: (TS26, RT-PCR) PMID:22342504
- Rasa1: (TS28, knock-in reporter) PMID:24194600
- Cr1l: (TS28, knock-in reporter) PMID:24194600
- Parm1: (TS23, RNA in situ) PMID:21267068
- Kcne1: (TS27, knock-in reporter) PMID:12741710
- Elavl1 (ELAV like RNA binding protein 1): (TS28, knock-in reporter) PMID:24194600
- Angpt2 (angiopoietin 2): (TS23, RNA in situ) PMID:21267068
- Grb2: (TS27, RNA in situ) PMID:7689150
- Atp5mk: (TS28, knock-in reporter) PMID:24194600
- Bzw2: (TS28, knock-in reporter) PMID:24194600
- Snx18: (TS28, knock-in reporter) PMID:24194600
- Atoh8 (atonal bHLH transcription factor 8): (TS28, knock-in reporter) PMID:23836893; (TS27, knock-in reporter) PMID:23836893; 1 more
- Lrrcc1: (TS28, knock-in reporter) PMID:24194600
- Adamts5: (TS28, knock-in reporter)
- Cxcl1: (TS26, RT-PCR) PMID:22342504
- Mir126a: (TS28, northern) PMID:18694565
- Ryr3: (TS26, RT-PCR) PMID:22342504
- Acvrl1: (TS28, knock-in reporter); (TS23, knock-in reporter) PMID:12970115
- Dnttip1: (TS28, knock-in reporter) PMID:24194600
- Arf2: (TS28, knock-in reporter) PMID:24194600
- Pcgf2: (TS28, knock-in reporter) PMID:24194600
- Ggps1 (geranylgeranyl diphosphate synthase 1): (TS26, RT-PCR) PMID:32913122; (TS27, RT-PCR) PMID:32913122; 1 more
- Tpcn1: (TS28, RT-PCR) PMID:19557428; (TS28, knock-in reporter) PMID:24194600
- Arap1: (TS28, knock-in reporter) PMID:24194600
- Ogn: (TS28, knock-in reporter) PMID:24194600
- Tlk1: (TS28, knock-in reporter) PMID:24194600
- Klhl41: (TS28, RT-PCR) PMID:28826497
- Agtr1a: (TS26, RT-PCR) PMID:15331365
- Fhod3: (TS28, RT-PCR) PMID:36627242
- Rab34: (TS28, knock-in reporter) PMID:24194600
- Itga8: (TS28, knock-in reporter) PMID:24194600
- Cd200: (TS23, RNA in situ) PMID:21267068
- Gnpda2: (TS28, knock-in reporter) PMID:24194600
- Emilin3: (TS27, RT-PCR) PMID:22334695
- Zfp961: (TS28, knock-in reporter) PMID:24194600
- Col1a2: (TS28, knock-in reporter) PMID:24194600; (TS25, immunohistochemistry) PMID:18816857
- Commd9: (TS28, knock-in reporter) PMID:24194600
- Pdzd8: (TS28, knock-in reporter) PMID:24194600
- Ints10: (TS28, knock-in reporter) PMID:24194600
- Nme6: (TS28, knock-in reporter) PMID:24194600
- Arhgef10: (TS28, knock-in reporter) PMID:24194600
- Prpf6: (TS28, knock-in reporter) PMID:24194600
- Efemp2 (epidermal growth factor-containing fibulin-like extracellular matrix protein 2): (TS28, knock-in reporter)
- Ap4e1: (TS28, knock-in reporter) PMID:24194600
- Slc9a6: (TS28, knock-in reporter)
- Sik1: (TS28, knock-in reporter) PMID:24194600
- Arhgef15: (TS28, knock-in reporter) PMID:24194600
- Nuak1: (TS23, RNA in situ) PMID:21267068
- Rasa3: (TS28, knock-in reporter) PMID:24194600
- Col6a2: (TS28, knock-in reporter) PMID:24194600
- Sdha: (TS28, knock-in reporter) PMID:24194600
- Sfxn5: (TS28, knock-in reporter) PMID:24194600
- Ccdc120: (TS28, knock-in reporter) PMID:24194600
- Mir451a (microRNA 451a): (TS23, RNA in situ) PMID:21267068
- Trpv1: (TS28, immunohistochemistry) PMID:16142452
- Ppp1r35: (TS28, knock-in reporter) PMID:24194600
- Nemf: (TS28, knock-in reporter) PMID:24194600
- Tmub2: (TS28, knock-in reporter) PMID:24194600
- Trim39: (TS28, knock-in reporter) PMID:24194600
- Plekha8: (TS28, knock-in reporter) PMID:24194600
- Stox2: (TS28, knock-in reporter) PMID:24194600
- Dhx16: (TS28, knock-in reporter) PMID:24194600
- Foxo3: (TS28, knock-in reporter) PMID:24194600
- Eogt: (TS23, RNA in situ) PMID:21267068
- Mbd6: (TS28, knock-in reporter) PMID:24194600
- Tox4: (TS28, knock-in reporter) PMID:24194600
- Pccb: (TS28, knock-in reporter) PMID:24194600
- Sorbs2: (TS28, knock-in reporter) PMID:24194600
- Cdc14a: (TS28, knock-in reporter) PMID:24194600
- Plpp3: (TS28, knock-in reporter) PMID:24194600
- Alg2: (TS28, knock-in reporter) PMID:24194600
- Cul4a: (TS28, knock-in reporter) PMID:24194600
- Stx18: (TS28, knock-in reporter) PMID:24194600
- Rad1: (TS28, knock-in reporter) PMID:24194600
- Acadl: (TS27, RT-PCR) PMID:32913122; (TS28, RT-PCR) PMID:32913122; 2 more
- Pard6a: (TS28, knock-in reporter) PMID:24194600
- Lypla1: (TS28, knock-in reporter) PMID:24194600
- Jag1: (TS23, RNA in situ) PMID:21267068
- Kdr: (TS27, knock-in reporter) PMID:15142832; (TS26, knock-in reporter) PMID:15142832
- Antkmt: (TS28, knock-in reporter) PMID:24194600
- Arhgap23 (Rho GTPase activating protein 23): (TS28, knock-in reporter) PMID:24194600
- Mboat7: (TS28, knock-in reporter) PMID:24194600
- Timp2 (tissue inhibitor of metalloproteinase 2): (TS28, northern) PMID:9285822
- Txnip: (TS28, knock-in reporter) PMID:24194600
- Mtmr1: (TS28, knock-in reporter)
- Adamtsl2: (TS28, western) PMID:29758265
- Lmod3: (TS28, RT-PCR) PMID:22157009
- Rbm24: (TS28, RT-PCR) PMID:25313962
- Col19a1: (TS28, RT-PCR) PMID:9202028
- Ctdspl: (TS28, knock-in reporter) PMID:24194600
- Lrp1: (TS28, knock-in reporter) PMID:24194600
- Zbed4: (TS28, knock-in reporter) PMID:24194600
- Pskh1: (TS28, knock-in reporter) PMID:24194600
- Prss8: (TS28, RT-PCR) PMID:20152175
- Nfil3: (TS28, knock-in reporter) PMID:24194600
- Adipor1: (TS28, knock-in reporter) PMID:24194600
- Pcdh18: (TS28, knock-in reporter) PMID:24194600
- Borcs6: (TS28, knock-in reporter) PMID:24194600
- Mid1ip1: (TS28, knock-in reporter) PMID:24194600
- Col4a5: (TS28, knock-in reporter) PMID:24194600
- Emilin2: (TS27, RT-PCR) PMID:14996434; (TS28, RT-PCR) PMID:14996434
- Borcs8: (TS28, knock-in reporter) PMID:24194600
- Lama4 (laminin, alpha 4): (TS28, knock-in reporter) PMID:24194600
- Slc25a25: (TS28, knock-in reporter) PMID:24194600
- Tmem129: (TS28, knock-in reporter) PMID:24194600
- Gabarapl2: (TS28, knock-in reporter) PMID:24194600
- Scpep1: (TS23, immunohistochemistry) PMID:16461364; (TS28, western) PMID:16461364
- Twist2: (TS28, RT-PCR) PMID:7589808
- Ccdc28a: (TS28, knock-in reporter) PMID:24194600
- Myl2: (TS28, RT-PCR) PMID:8207020; (TS28, western) PMID:8207020
- Rgs5: (TS23, RNA in situ) PMID:21267068; (TS28, knock-in reporter); 1 more
- Col1a1: (TS25, immunohistochemistry) PMID:18816857
- Hsp90b1: (TS28, northern) PMID:11071917
- Prkcsh: (TS28, knock-in reporter) PMID:24194600
- Atp5po: (TS28, knock-in reporter) PMID:24194600
- Cnppd1: (TS28, knock-in reporter) PMID:24194600
- Zfp148: (TS28, knock-in reporter) PMID:24194600
- Mrpl47: (TS28, knock-in reporter) PMID:24194600
- Chmp4c: (TS28, knock-in reporter) PMID:24194600
- Nt5c: (TS28, knock-in reporter) PMID:24194600
- Mapkapk2: (TS28, knock-in reporter); (TS28, knock-in reporter) PMID:24194600
- Akap9: (TS28, RT-PCR) PMID:36627242
- Ube2b: (TS28, knock-in reporter) PMID:24194600
- Rabac1: (TS28, knock-in reporter) PMID:24194600
- Hspb1: (TS28, knock-in reporter) PMID:24194600
- Foxc1: (TS28, knock-in reporter) PMID:10479458; (TS28, northern) PMID:8798505
- Lum: (TS28, knock-in reporter) PMID:24194600; (TS28, immunohistochemistry) PMID:24272803
- Arhgef11: (TS28, knock-in reporter) PMID:24194600
- Tbx20: (TS27, RNA in situ) PMID:10940636
- Dcaf10 (DDB1 and CUL4 associated factor 10): (TS28, knock-in reporter) PMID:24194600
- Psmc6: (TS28, knock-in reporter) PMID:24194600
- Il13ra1: (TS23, RNA in situ) PMID:21267068
- Slc75a1: (TS28, knock-in reporter) PMID:24194600
- Trib2: (TS28, knock-in reporter) PMID:24194600
- Top3a: (TS28, knock-in reporter) PMID:24194600
- Pcp4l1: (TS28, knock-in reporter) PMID:24194600
- Art4: (TS23, RNA in situ) PMID:21267068
- Sart1: (TS28, knock-in reporter) PMID:24194600
- Lox: (TS28, western) PMID:29758265
- Nup62: (TS28, knock-in reporter) PMID:24194600
- Prkab1: (TS28, knock-in reporter) PMID:24194600
- Sars1: (TS28, knock-in reporter) PMID:24194600
- Mcrs1: (TS28, knock-in reporter) PMID:24194600
- Cacna2d3: (TS28, knock-in reporter) PMID:24194600
- Rab5a: (TS28, knock-in reporter) PMID:24194600
- Ccn4 (cellular communication network factor 4): (TS23, RNA in situ) PMID:21267068
- Abhd8: (TS28, knock-in reporter) PMID:24194600
- Fastkd5: (TS28, knock-in reporter) PMID:24194600
- Rbm22: (TS28, knock-in reporter) PMID:24194600
- Adar: (TS28, knock-in reporter) PMID:24194600
- Mrpl58: (TS28, knock-in reporter) PMID:24194600
- Sun2: (TS28, knock-in reporter) PMID:24194600
- Axl: (TS28, knock-in reporter)
- Coq2: (TS28, knock-in reporter) PMID:24194600
- Kcnj11: (TS28, knock-in reporter) PMID:24194600
- Timm22: (TS28, knock-in reporter) PMID:24194600
- Naca: (TS28, RT-PCR) PMID:25313962
- Ppp1r14b: (TS24, immunohistochemistry) PMID:15083373
- Setd6: (TS28, knock-in reporter) PMID:24194600
- Whamm: (TS28, knock-in reporter) PMID:24194600
- Stx2: (TS28, knock-in reporter) PMID:24194600
- Mmp16: (TS28, knock-in reporter); (TS28, knock-in reporter) PMID:24194600
- Nub1: (TS28, knock-in reporter) PMID:24194600
- Ckap4: (TS28, knock-in reporter) PMID:24194600
- C130070B15Rik (RIKEN cDNA C130070B15 gene): (TS23, RNA in situ) PMID:21267068
- Col8a1: (TS26, RT-PCR) PMID:22342504; (TS23, RNA in situ) PMID:21267068
- Krit1: (TS26, RNA in situ) PMID:12204286; (TS28, knock-in reporter) PMID:24194600; 1 more
- Rmp64: (TS28, knock-in reporter) PMID:24194600
- Samd9l: (TS28, knock-in reporter) PMID:24194600
- Ndufv1: (TS28, knock-in reporter) PMID:24194600
- Jam2: (TS28, knock-in reporter) PMID:24194600
- Rint1: (TS28, knock-in reporter) PMID:24194600
- Bacc1: (TS28, knock-in reporter) PMID:24194600
- Adgre1: (TS23, immunohistochemistry) PMID:31112709; (TS24, immunohistochemistry) PMID:31112709
- Foxp1: (TS28, knock-in reporter) PMID:24194600
- Angptl3: (TS28, knock-in reporter) PMID:24194600
- Synrg: (TS28, knock-in reporter) PMID:24194600
- Vopp1: (TS28, knock-in reporter) PMID:24194600
- Tspan11: (TS28, knock-in reporter) PMID:24194600
- Nsf: (TS28, knock-in reporter) PMID:24194600
- Hnrnpc: (TS28, knock-in reporter) PMID:24194600
- Bmx: (TS24, RNA in situ) PMID:9323053
- Hemgn: (TS28, knock-in reporter) PMID:24194600
- Zfyve21: (TS28, knock-in reporter) PMID:24194600
- Zfpl1: (TS28, knock-in reporter) PMID:24194600
- Phtf1: (TS28, knock-in reporter) PMID:24194600
- Tnfaip2: (TS25, RNA in situ) PMID:8106408; (TS26, RNA in situ) PMID:8106408; 2 more
- Prpf18: (TS28, knock-in reporter) PMID:24194600
- Adm: (TS24, knock-in reporter) PMID:11149956
- Ankib1: (TS28, knock-in reporter) PMID:24194600
- Ddrgk1: (TS28, knock-in reporter) PMID:24194600
- Tmprss2: (TS28, RT-PCR) PMID:20152175
- Olr1: (TS28, RT-PCR) PMID:18474940
- Rab3gap2: (TS28, knock-in reporter) PMID:24194600
- Ahnak: (TS28, knock-in reporter) PMID:24194600
- Cox7a1: (TS26, RT-PCR) PMID:32913122; (TS27, RT-PCR) PMID:32913122; 1 more
- Cyp4f16: (TS28, knock-in reporter) PMID:24194600
- Ccdc141: (TS28, knock-in reporter) PMID:24194600
- Cd36: (TS27, RT-PCR) PMID:32913122; (TS28, RT-PCR) PMID:32913122; 1 more
- Lpar6: (TS28, knock-in reporter) PMID:24194600
- Arglu1 (arginine and glutamate rich 1): (TS28, RT-PCR) PMID:30698747
- Cript: (TS28, knock-in reporter) PMID:24194600
- Serpine1 (serine (or cysteine) peptidase inhibitor, clade E, member 1): (TS23, RNA in situ) PMID:21267068
- Postn: (TS28, immunohistochemistry) PMID:18313657; (TS24, immunohistochemistry) PMID:18313657; 2 more
- Adora3: (TS23, RNA in situ) PMID:11749073
- Ino80d: (TS28, knock-in reporter) PMID:24194600
- Foxo1: (TS28, knock-in reporter) PMID:24194600
- Prdm6 (PR domain containing 6): (TS25, immunohistochemistry) PMID:27181681; (TS28, RT-PCR) PMID:16537907; 3 more
- Barx2: (TS28, RNase protection) PMID:11278942; (TS28, western) PMID:11278942
- Dnajb12: (TS28, knock-in reporter) PMID:24194600
- Esyt2: (TS28, knock-in reporter) PMID:24194600
- Hsf2: (TS28, knock-in reporter) PMID:24194600
- Ube2o: (TS28, knock-in reporter) PMID:24194600
- Slc43a3: (TS28, knock-in reporter) PMID:24194600
- Pdk4: (TS28, knock-in reporter) PMID:24194600
- Rnf13: (TS28, knock-in reporter) PMID:24194600
- Lama5: (TS28, knock-in reporter) PMID:24194600
- Atg13: (TS28, knock-in reporter) PMID:24194600
- Ift74: (TS28, knock-in reporter) PMID:24194600
- Dstn: (TS28, knock-in reporter) PMID:24194600
- Adck2: (TS28, knock-in reporter) PMID:24194600
- Usp14: (TS28, knock-in reporter) PMID:24194600
- Celsr2: (TS28, knock-in reporter)
- Acvr2a: (TS28, knock-in reporter) PMID:24194600
- Mob2: (TS28, knock-in reporter) PMID:24194600
- Ash2l: (TS28, knock-in reporter) PMID:24194600
- Fgf10: (TS28, knock-in reporter) PMID:24194600
- Nebl: (TS28, RT-PCR) PMID:36627242
- Scarb1: (TS28, knock-in reporter) PMID:24194600
- Egln3: (TS26, RT-PCR) PMID:22342504
- Phkg2: (TS28, knock-in reporter) PMID:24194600
- Rnf25: (TS28, knock-in reporter) PMID:24194600
- Cxcl12: (TS28, knock-in reporter) PMID:24194600; (TS23, RNA in situ) PMID:21267068
- Kcnk1: (TS28, RT-PCR) PMID:9559671
- Fam161a: (TS28, knock-in reporter) PMID:24194600
- Ap1ar: (TS28, knock-in reporter) PMID:24194600
- Rab43: (TS28, knock-in reporter) PMID:24194600
- Epb41: (TS28, knock-in reporter) PMID:24194600
- Dapk1: (TS28, northern) PMID:11485996; (TS28, western) PMID:11485996
- R3hcc1l: (TS28, knock-in reporter) PMID:24194600
- Slc25a3: (TS28, RT-PCR) PMID:25313962; (TS28, RT-PCR) PMID:36627242
- Trpm7: (TS28, knock-in reporter) PMID:24194600
- Plcb4: (TS28, knock-in reporter) PMID:24194600
- Rin3: (TS28, knock-in reporter) PMID:24194600
- Pvalb: (TS26, RT-PCR) PMID:22342504
- Katnb1: (TS28, knock-in reporter) PMID:24194600
- Ipp: (TS28, knock-in reporter) PMID:24194600
- Tbck: (TS28, knock-in reporter) PMID:24194600
- Aqp11: (TS28, knock-in reporter) PMID:24194600
- Lmna (lamin A): (TS25, immunohistochemistry) PMID:2680424; (TS28, immunohistochemistry) PMID:2680424; 3 more
- Ranbp2: (TS28, knock-in reporter) PMID:24194600
- Prkg1 (protein kinase, cGMP-dependent, type I): (TS28, knock-in reporter) PMID:24194600
- Ncoa5 (nuclear receptor coactivator 5): (TS28, knock-in reporter) PMID:24194600
- Arf6: (TS23, RNA in situ) PMID:21069828; (TS27, RNA in situ) PMID:21069828
- Cox15: (TS28, knock-in reporter) PMID:24194600
- Bach1: (TS28, knock-in reporter) PMID:24194600
- Rbms1: (TS28, knock-in reporter) PMID:24194600
- Tomm6: (TS28, knock-in reporter) PMID:24194600
- Srsf11: (TS28, knock-in reporter) PMID:24194600
- Mpzl1: (TS28, knock-in reporter) PMID:24194600
- Timp3: (TS28, knock-in reporter) PMID:24194600; (TS28, northern) PMID:9285822
- Tub: (TS23, RNA in situ) PMID:9700199
- Thbd: (TS28, knock-in reporter) PMID:24194600
- Fosb: (TS28, knock-in reporter) PMID:24194600
- Mmrn2: (TS27, RT-PCR) PMID:14996434; (TS28, RT-PCR) PMID:14996434
- Map3k7: (TS28, knock-in reporter) PMID:24194600
- Cilk1: (TS28, knock-in reporter) PMID:24194600
- Adcy6: (TS28, knock-in reporter) PMID:24194600
- Itgb5 (integrin beta 5): (TS25, RNA in situ) PMID:11936189
- Dhx15: (TS28, RT-PCR) PMID:34654883
- Tex2: (TS28, knock-in reporter) PMID:24194600
- Adcy7: (TS28, knock-in reporter)
- Grk5: (TS28, knock-in reporter) PMID:24194600; (TS28, knock-in reporter)
- Mthfd1: (TS28, knock-in reporter) PMID:24194600
- Phpt1: (TS28, knock-in reporter) PMID:24194600
- Adcy3: (TS28, knock-in reporter)
- Rab27b: (TS28, knock-in reporter) PMID:24194600
- Spint1: (TS28, RT-PCR) PMID:20152175
- Fzd2: (TS24, RNA in situ) PMID:11303904; (TS28, knock-in reporter) PMID:24194600
- Nup37: (TS28, knock-in reporter) PMID:24194600
- Polr1g: (TS28, knock-in reporter) PMID:24194600
- Zfp395: (TS28, knock-in reporter) PMID:24194600
- Ltbp2: (TS28, knock-in reporter) PMID:24194600; (TS24, RNA in situ) PMID:9427531
- Emilin1: (TS27, RT-PCR) PMID:14996434; (TS27, northern) PMID:12475644; 2 more
- Abcg2: (TS28, knock-in reporter) PMID:24194600
- Actg1: (TS28, knock-in reporter) PMID:24194600
- Lats2: (TS28, knock-in reporter)
- Tmem119: (TS28, knock-in reporter) PMID:24194600
- Atf2: (TS28, knock-in reporter) PMID:24194600
- Dnajc18: (TS28, knock-in reporter) PMID:24194600
- Alg14: (TS28, knock-in reporter) PMID:24194600
- Junb: (TS28, knock-in reporter) PMID:24194600
- Cox4i1: (TS27, RT-PCR) PMID:32913122; (TS26, RT-PCR) PMID:32913122; 1 more
- Cenpo: (TS28, knock-in reporter) PMID:24194600
- Ccdc88c: (TS28, knock-in reporter) PMID:24194600
- Fgfbp1: (TS24, immunohistochemistry) PMID:11819092
- Sema5a: (TS28, knock-in reporter)
- 2210408I21Rik: (TS28, knock-in reporter) PMID:24194600
- Eci2: (TS28, knock-in reporter) PMID:24194600
- Tiprl: (TS28, knock-in reporter) PMID:24194600
- Hk2: (TS27, RT-PCR) PMID:32913122; (TS26, RT-PCR) PMID:32913122; 1 more
- Psen1: (TS28, knock-in reporter) PMID:24194600
- Prelp: (TS28, knock-in reporter) PMID:24194600
- Eaf1: (TS28, knock-in reporter) PMID:24194600
- Zhx3: (TS28, knock-in reporter) PMID:24194600
- Lrrc8a: (TS28, knock-in reporter) PMID:24194600
- Zfp420: (TS28, knock-in reporter) PMID:24194600
- Dram2: (TS28, knock-in reporter) PMID:24194600
- Tlcd5: (TS28, knock-in reporter) PMID:24194600
- Sorl1: (TS28, knock-in reporter) PMID:24194600
- Sema6c: (TS28, knock-in reporter)
- Gsk3b: (TS28, knock-in reporter)
- Arih2: (TS28, knock-in reporter) PMID:24194600
- Zscan21: (TS28, knock-in reporter) PMID:24194600
- Slc46a3: (TS28, knock-in reporter) PMID:24194600
- Foxp2: (TS24, RNA in situ) PMID:11358962
- Abcg8: (TS28, knock-in reporter) PMID:24194600
- Ube2m: (TS28, knock-in reporter) PMID:24194600
- Gjc1: (TS28, knock-in reporter) PMID:24194600
- Pkhd1: (TS23, RNA in situ) PMID:12191969
- Thsd4: (TS24, immunohistochemistry) PMID:19940141
- Cyp2u1: (TS28, knock-in reporter) PMID:24194600
- Scnn1b: (TS28, knock-in reporter) PMID:24194600
- Lrrfip1: (TS28, knock-in reporter) PMID:24194600
- Capn7: (TS28, knock-in reporter)
- Vti1a: (TS28, knock-in reporter) PMID:24194600
- Cavin4: (TS28, northern) PMID:18332105
- Vcan: (TS28, RT-PCR) PMID:29222454
- Gpr137b: (TS28, knock-in reporter) PMID:24194600
- Ubxn7: (TS28, knock-in reporter) PMID:24194600
- Stambp: (TS28, knock-in reporter) PMID:24194600
- Casc3: (TS28, knock-in reporter) PMID:24194600
- Rgp1: (TS28, knock-in reporter) PMID:24194600
- 3425401B19Rik: (TS28, RT-PCR) PMID:38950288
- P2rx4: (TS28, knock-in reporter) PMID:24194600
- Rap2b: (TS28, knock-in reporter) PMID:24194600
- Rrp8: (TS28, knock-in reporter) PMID:24194600
- Pkn3 (protein kinase N3): (TS28, knock-in reporter) PMID:24194600
- Kif1b: (TS28, knock-in reporter) PMID:24194600
- Mrps18c: (TS28, knock-in reporter) PMID:24194600
- Tmem14a (transmembrane protein 14A): (TS28, knock-in reporter) PMID:24194600
- Epas1: (TS28, knock-in reporter) PMID:24194600
- Rabl2: (TS28, knock-in reporter) PMID:24194600
- Rassf8: (TS28, knock-in reporter) PMID:24194600
- Ank3: (TS28, RT-PCR) PMID:36627242
- Glmn: (TS28, RNA in situ) PMID:15053987
- Acta2: (TS28, western) PMID:8905017; (TS28, immunohistochemistry) PMID:18816838; 4 more
- Tpcn2 (two pore segment channel 2): (TS28, RT-PCR) PMID:19557428
- Stx1a: (TS28, knock-in reporter) PMID:24194600
- Gdf10: (TS28, immunohistochemistry) PMID:39307303
- Dnajc7: (TS28, knock-in reporter) PMID:24194600
- Ppp2cb: (TS28, knock-in reporter) PMID:24194600
- Lifr (LIF receptor alpha): (TS28, knock-in reporter) PMID:24194600
- Cdk9: (TS28, knock-in reporter) PMID:24194600
- Tmed2: (TS28, RT-PCR) PMID:36627242
- Pdgfra: (TS24, RNA in situ) PMID:7502236
- Ncoa1 (nuclear receptor coactivator 1): (TS28, knock-in reporter) PMID:24194600
- Itgb1: (TS23, RNA in situ) PMID:21267068
- Septin5: (TS28, knock-in reporter) PMID:24194600
- Mrpl51: (TS28, knock-in reporter) PMID:24194600
- Emg1: (TS28, knock-in reporter) PMID:24194600
- Taf6: (TS28, knock-in reporter) PMID:24194600
- Gfod2: (TS28, knock-in reporter) PMID:24194600
- Sgta: (TS28, knock-in reporter) PMID:24194600
- Zbtb43: (TS28, knock-in reporter) PMID:24194600
- Gkap1: (TS28, knock-in reporter) PMID:24194600
- Mepe: (TS28, RT-PCR) PMID:12421822
- Mettl16: (TS28, knock-in reporter) PMID:24194600
- Mrpl22: (TS28, knock-in reporter) PMID:24194600
- Bgn: (TS28, immunohistochemistry) PMID:24272803
- Ryr2 (ryanodine receptor 2, cardiac): (TS28, knock-in reporter) PMID:24194600
- Zbtb5: (TS28, knock-in reporter) PMID:24194600
- Col11a1 (collagen, type XI, alpha 1): (TS24, immunohistochemistry) PMID:11246003; (TS24, RNA in situ) PMID:11246003
- Klhdc7a: (TS28, knock-in reporter) PMID:24194600
- Sirt4: (TS28, knock-in reporter) PMID:24194600
- Parg (poly (ADP-ribose) glycohydrolase): (TS28, knock-in reporter) PMID:24194600
- Cox7c: (TS28, knock-in reporter) PMID:24194600
- Zfp609: (TS28, knock-in reporter) PMID:24194600
- Adcy4: (TS28, knock-in reporter)
- Kifc3: (TS28, knock-in reporter) PMID:24194600
- Bltp1: (TS28, knock-in reporter) PMID:24194600
- Stxbp1: (TS28, knock-in reporter) PMID:24194600
- Snrk: (TS25, immunohistochemistry) PMID:25505152
- Gsdmd: (TS28, western) PMID:32913122
- Ctsh: (TS28, knock-in reporter) PMID:24194600
- Fam217b: (TS28, knock-in reporter) PMID:24194600
- Cep126: (TS28, knock-in reporter) PMID:24194600
- Psme1: (TS28, knock-in reporter) PMID:24194600
- Tmem106b: (TS28, knock-in reporter) PMID:24194600
- Ylpm1: (TS28, knock-in reporter) PMID:24194600
- Zmiz2: (TS28, knock-in reporter) PMID:24194600
- Plekha3: (TS28, knock-in reporter) PMID:24194600
- C9orf72: (TS28, knock-in reporter) PMID:24194600
- Sfxn1: (TS28, knock-in reporter) PMID:24194600
- Pigh: (TS28, knock-in reporter) PMID:24194600
- Rnmt: (TS28, knock-in reporter) PMID:24194600
- Ube2e2: (TS28, knock-in reporter) PMID:24194600
- Llgl2: (TS28, knock-in reporter) PMID:24194600
- Cldn13: (TS28, knock-in reporter) PMID:24194600
- Ascc2: (TS28, knock-in reporter) PMID:24194600
- Thbs1 (thrombospondin 1): (TS28, knock-in reporter) PMID:24194600
- Clpx: (TS28, knock-in reporter) PMID:24194600
- Ap3s2: (TS28, knock-in reporter) PMID:24194600
- Sugt1: (TS28, knock-in reporter) PMID:24194600
- Cmtr2: (TS28, knock-in reporter) PMID:24194600
- Atrip: (TS28, knock-in reporter) PMID:24194600
- Lmod1: (TS28, RT-PCR) PMID:22157009; (TS23, RNA in situ) PMID:21267068; 1 more
- Snapc1: (TS28, knock-in reporter) PMID:24194600
- Macir: (TS28, knock-in reporter) PMID:24194600
- Htr1b: (TS28, knock-in reporter) PMID:24194600
- Dnajc16: (TS28, knock-in reporter) PMID:24194600
- Angptl2 (angiopoietin-like 2): (TS23, RNA in situ) PMID:21267068
- Fth1: (TS28, knock-in reporter) PMID:24194600
- Pank3: (TS28, knock-in reporter) PMID:24194600
- Kank1: (TS23, RNA in situ) PMID:21267068
- Abca7: (TS28, knock-in reporter) PMID:24194600
- Bmp4: (TS28, knock-in reporter) PMID:24194600; (TS23, RNA in situ) PMID:21267068
- Shisa4: (TS28, knock-in reporter) PMID:24194600
- Toe1: (TS28, knock-in reporter) PMID:24194600
- Ppt2: (TS28, knock-in reporter) PMID:24194600
- Atp8a1: (TS28, knock-in reporter)
- Pum2: (TS28, knock-in reporter) PMID:24194600
- Pecam1: (TS24, immunohistochemistry) PMID:31112709; (TS28, immunohistochemistry) PMID:11747076; 6 more
- Erf: (TS28, knock-in reporter) PMID:24194600
- Pkn1: (TS28, knock-in reporter) PMID:24194600
- Trp53: (TS28, knock-in reporter) PMID:24194600
- Nfat5: (TS28, knock-in reporter) PMID:24194600

Further genes annotated to more specific terms (105):
Actg2 Adamts1 Aff1 Aldh1a1 Cald1 Carmn Ccbe1 Ccn1 Cd34 Cdh5 Crabp1 Crabp2 Crim1 Cxcr4 Dach1 Dhh Dll1 Dll4 Edn1 Efnb2 Ehd2 Eng Ep300 Ephb4 Erg
F3 Fbn1 Fbn2 Fgf14 Fgf17 Fgf8 Flna Flt1 Foxc2 Foxf1 Gja5 Golim4 Gpx3 Grik2 Hes1 Hes2 Hes3 Hes5 Hes6 Hes7 Hspg2 Id3 Igfbp5 Insr Isl1
Itga4 Itpk1 Kcnc3 Kcnma1 Kcnmb1 Kcnmb2 Klf4 Lclat1 Lrp2 Ly6e Ly76 Memo1 Mir125b-1 Mir125b-2 Mir199a-1 Mir199a-2 Mtus2 Nefm Notch2 Notch3 Nr2f2 Nrarp Nrp1 Nt5c3 Or52e19b
Pdgfb Pitpnb Pkd2 Plekhg5 Plxna2 Prrx1 Rbpj Rras2 S1pr1 Sco1 Scube2 Setd4 Sfrp1 Sfrp2 Slc8a1 Slit2 Synpo2l Tango2 Tbx1 Tek Tgfb2 Tgfb3 Tie1 Tmem100 Tmod1
Tnfrsf11b Tnnt3 Tnr Vcl Wt1

Identifier: EMAPA:18601
Parent terms: is a arterial blood vessel; is a great vessel of heart
Child terms with annotated genes: arch of aorta (43); thoracic aorta (96); descending aorta (46); aorta endothelium (11); aorta smooth muscle (19); aorta wall (15)
